PMC5189935-pmed.1002201.s013.xlsx-HR-HER2- Deletion-17P11 2 ERBB2
Homo sapiens, Enrichr library Rummagene kinases

Study: PMC5189935
Set type: gene sets mined from supplementary tables of open-access papers
Resource: https://rummagene.com/

Genes (157):
TAOK1, ADAP2, FBXW10, LGALS9B, ASIC2, SLC47A1, PROCA1, KCNJ12, LIG3, UTP6, CDK5R1, CRLF3, WSB1, SLC46A1, CCT6B, MYO18A, SEBOX, CCL8, FOXO3, CCL3L1, SDF2, ALDH3A2, LRRC37A2, GIT1, NSRP1,
RSKR, PSMD11, CCL5, ULK2, TAF15, NUFIP2, CCL11, SARM1, SLFN11, RDM1, CCL2, SLC35G6, TMEM97, RAB11FIP4, CCL4, RHBDL3, VMA12, LGALS9, GRAPL, TMEM132E, TMEM11, KSR1, POLDIP2, GRAP, RAD51D,
HEATR9, FBXW10B, SLC35G5, ZNF207, TMEM98, SACK1G, IFT20, LYRM9, AKAP10, ANKRD13B, TVP23C-CDRT4, NLE1, PHF12, SLC5A10, RASL10B, SLFN13, VTN, EVI2B, DHRS13, PRPSAP2, ERAL1, FOXN1, LRRC37A3, CCL13, CCL7,
OMG, ALDOC, SLC35G4, NOS2, RHOT1, SLFN12L, FNDC8, GAS2L2, NEK8, SEZ6, SPACA3, SSH2, CCL4L1, MMP28, SLFN14, EFCAB5, RAB34, GOSR1, SLFN5, MAPK7, KCNJ18, COPRS, CRYBA1, LGALS9C, BLMH,
TEFM, MYO1D, NATD1, RNF112, RNF135, SUPT6H, SUZ12, NLK, CCL15, MAP2K3, EVI2A, SPAG5, B9D1, TRAF4, FLOT2, LRRC37A, AP2B1, RFFL, BLTP2, CORO6, NF1, SPECC1, TVP23C, ALDH3A1, PEX12,
CPD, TNFAIP1, DHRS7B, PIPOX, UNC45B, CCL18, RPL23A, CCL23, USP22, TP53I13, ABHD15, CCL1, SLC35G3, ATAD5, CCL4L2, MFAP4, SLFN12, TVP23B, LRRC37B, CCL3, CCL3L3, TLCD1, SLC13A2, UNC119, ZNF830,
PIGS, LYZL6, SLC6A4, SLC47A2, TMIGD1, FAM222B, EPN2
